Cowden syndrome
Danio rerio, Alliance of Genome Resources disease annotations

A hamartoma syndrome characterized by multiple noncancerous, tumor-like growths (hamartomas) and an increased risk of certain forms of cancer, especially breast, thyroid and endometrium.

Identifier: DOID:6457
Synonyms: CD; cerebellum dysplastic gangliocytoma; cerebellum dysplastic gangliocytomas; Cowden's disease; Cowden's syndrome; Cowden disease
Parent terms: is a hamartoma syndrome
Child terms with annotated genes: Cowden syndrome 1 (2); Cowden syndrome 5 (1); Cowden syndrome 6 (1); Cowden syndrome 7 (1)
Evidence codes: IEA electronic annotation

Associated genes (2):
- ptenb (phosphatase and tensin homolog B): implicated via orthology, IEA based on Pten (Mmu)
- ptena (phosphatase and tensin homolog A): implicated via orthology, IEA based on Pten (Mmu)

Further genes annotated to more specific terms (3):
pik3ca, sec23b, akt1
